HAGHL (Homo sapiens): relations recorded in MSigDB transcription factor motif sets

HAGHL has its expression controlled by GATA1; LMO2; NF1.